# Mycophenolic Acid Metabolism Pathway

Organism: Mus musculus
Source: PathWhiz, Enrichment Map gene sets
Note: members projected from human orthologs

Genes (10):
- Ces1d (carboxylesterase 1D)
- Ugt1a9 (UDP glucuronosyltransferase 1 family, polypeptide A9)
- Ces2h (carboxylesterase 2H)
- Abcg2 (ATP binding cassette subfamily G member 2 (Junior blood group))
- Abcc2 (ATP-binding cassette, sub-family C member 2)
- Cyp3a16 (cytochrome P450, family 3, subfamily a, polypeptide 16)
- Impdh1 (inosine monophosphate dehydrogenase 1)
- Abcb1a (ATP-binding cassette, sub-family B member 1A)
- Slco1b2 (solute carrier organic anion transporter family, member 1b2)
- Cyp2c65 (cytochrome P450, family 2, subfamily c, polypeptide 65)

Identifier: PW000628
